Organism: Homo sapiens
Source: ChEA3 tissue library, other lower GI
Content: genes co-expressed with the factor in samples of this tissue

Co-expressed genes (300):
FBXL19, CTC-281F24.5, SELENON, GALNT2, BAHD1, KLC2, PPP1R9B, MAZ, ZSWIM8, RAB43, NOMO2, BET1L, WDTC1, AMPD2, OS9, BAG3, RPTOR, PCBP1, TSPEAR, RP4-631H13.6, ASS1P12, DBH, TMEM184B, RNF185, PDPK1,
GAPDHS, FAM53C, HCG9P5, ILK, ZNF205, CICP4, CERS2, NEURL4, INCA1, POLDIP2, ZNF629, PINK1, RAB1B, R3HDM2, EDC4, SSPOP, RP11-384K6.6, ZNRF2P2, CDK3, E2F4, ATF7, CLCN6, RHOBTB2, CSPG4, MAN2A2,
ZNF710, C1QTNF9B, PDPR, KIAA1191, NUTM2A, CASTOR2, UNC119B, CICP16, FOXC2, JRK, MAPKBP1, VPS11, CDK5R2, NAA60, FOXD1, GFOD3P, PCBP2, TEX261, ZFP41, FIGNL2, RP11-10K17.3, PRMT2IP, ST7, RP11-723O4.3, RP11-106M3.2,
VPS52, AC093724.2, TUBA8, RGP1, WDR81, SLC4A2, GS1-259H13.13, SKOR1, CAPN5, ALX3, SH3BP1, NOP14, RPS9P1, RP11-1036E20.7, AC055876.1, ELOA, NTF3, SHISA5, TMEM98, BEND3P3, RP11-274B21.12, HNRNPCP2, MYADML2, MANEAL, AC090958.5,
AL078584.1, H2BP2, ABHD16A, TRPV2, XXBAC-BPG181B23.6, RP13-254B10.1, ACR, CSPG4P11, PFN1P6, RP1-37E16.12, STRIP1, GBGT1, KCNIP2, NKX2-2, BCL9L, RPS21P1, TRABD2B, TMEM44, GREP1, NUP210P3, RP11-250H24.2, ZBTB45P2, WFIKKN2, CICP14, AC005779.2,
MTA1, CDRT15P1, CDR1, SLC22A31, CPSF1P1, AC213203.1, FAM27B, OVCA2, CTD-2008P7.6, RP11-404P21.9, RP13-210D15.9, PTCHD3P1, RP11-274B21.2, PPP2R5B, C6orf47, FKBP4, RP11-141C7.2, OR52V1P, FOXC1, CTD-2575K13.6, RAB44, LZTS2, PFN1P4, MYADM, IDS,
RP11-17M15.2, IFNWP19, TBC1D14, MSH5-SAPCD1, LMNTD2, RP11-576N17.3, ACTN3, UBE2L3, SPDYE12, AF011889.5, HDAC3, FBP2, RPS21P4, AP003419.11, ZBTB32, FBXW8, MYH2, C20orf204, RP4-614O4.11, ZBTB45P1, OR8T1P, HNRNPA3P7, CSPG4P10, BMP8A, PXN,
RIOX1, DNMT3L, AC011999.1, RP11-690I21.3, VASH1, SIGLEC17P, PFN1P10, MICE, AC010642.2, OR10Y1P, RP11-403P17.5, RP11-123K3.4, RP11-697N18.3, IDSP1, ERMAP, PTMAP2, FAM90A24, PFN1P3, KRT18P34, RP11-23J9.6, SVIL2P, IL9R, AC073464.7, RP11-478C6.2, CAMTA2,
PIK3R6, CYP4F25P, CSPG4P13, RP3-465N24.5, RPL23AP1, RFPL1, TBC1D2B, RP11-294C11.1, MYH1, KRTAP5-2, RP11-12A20.4, RP4-803A2.2, SH3BP5, XKR7, ENPP7P2, RP11-12A20.13, CHRM1, PTPN9, DGCR8, RP11-505K9.4, RP11-403F21.4, RP11-382B18.5, SPDYE18, PPP1R2P6, RP11-141C7.5,
FAM187B2P, RP11-69H7.2, MT1DP, ALPP, NME1-NME2, HNRNPA1P33, CYP4F23P, PTMAP4, RP11-392E22.5, SNX18P2, CH17-478G19.2, PDXDC1, BMS1P21, ENPP7P3, HNRNPA1P7, MPRIP, CPLX3, EP400, LILRP2, SLC6A21P, SULT1A3, RP11-402P6.15, AC007228.8, DENND2B, RP11-343C2.9,
RP11-214K3.25, RP11-885B4.2, NBPF6, NBPF7P, NBPF4, CDRT15, RP11-119J18.1, PFN1P9, CTXN2, RP11-231C14.6, STAC3, GS1-600G8.4, PDPK2P, ST3GAL1P1, NME2P1, GPR79P, CSNK1A1P3, RP11-495P10.9, RP11-402G3.5, KRT89P, TRBV27, LMAN1L, ENPP7P7, RP11-241I20.5, VENTXP6,
AL365273.1, HCG22, FAM86FP, AC027682.1, AC114737.3, TNFAIP1, ANTXRL, RP11-474N8.9, RP11-265D19.6, RBMY2TP, RP11-586K12.13, CALML3, GRIN2A, MC1R, CEACAM20, RP5-1059H15.1, RP11-481L19.3, HMGN2P47, PPP1R2P1, PDZK1P1, RP11-15B24.3, MALL, ANTXRLP1, GTF3C2, ARIH2

Transcription factor: FOXK2 (forkhead box K2)
